Organism: Xenopus tropicalis
Source: Gene Ontology annotations
Aspect: cellular component
Evidence codes: IBA biological aspect of ancestor

Genes annotated directly (1):
- trmt112: part of, IBA

GO term: tRNA (m2G10) methyltransferase complex
A protein complex required for the methylation of the guanosine nucleotide at position 10 (m2G10) in tRNA. In S. cerevisiae, this complex consists of at least two subunits, Trm11p and Trm112p.
Identifier: GO:0043528
Parent terms: is a tRNA methyltransferase complex
